Set: 15520187-Table2a
Species: Homo sapiens
Database: Harmonizome dataset GeneSigDB Published Gene Signatures
Study: PMID:15520187
Link: http://genesigdb.org/genesigdb/signaturedetail.jsp?signatureId=15520187-Table2a
Set type: PubMedID
Association: gene-PubMedID associations by PubMedID of publication reporting gene signature
Measurement: association by data aggregation

Genes (20):
- ANXA1 (annexin A1)
- ANXA3 (annexin A3)
- CALB2 (calbindin 2)
- COL13A1 (collagen type XIII alpha 1 chain)
- CXCL8 (C-X-C motif chemokine ligand 8)
- EFEMP1 (EGF-like fibulin extracellular matrix protein 1)
- EMP1 (epithelial membrane protein 1)
- EREG (epiregulin)
- FN1 (fibronectin 1)
- G0S2 (G0/G1 switch 2)
- IGFBP4 (insulin like growth factor binding protein 4)
- IGFBP6 (insulin like growth factor binding protein 6)
- LAMB3 (laminin subunit beta 3)
- LAMC2 (laminin subunit gamma 2)
- LGALS3BP (galectin 3 binding protein)
- SRGN (serglycin)
- VAMP8 (vesicle associated membrane protein 8)
- VCAN (versican)
- WNT5A (Wnt family member 5A)
- ZBED2 (zinc finger BED-type containing 2)
